# APP (amyloid beta precursor protein) (part 1 of 2)

Organism: Homo sapiens
Source: GTRD 20.06
Method: at least one ChIP-seq meta-cluster of the factor in the promoter, -1000 to +100 bp from the transcription start site

Bound genes (4183):
KMT2D, KIF13B, MYOCD, COX16, MRPL39, ADAM19, SPART, BX255925.1, SHH, RAB11FIP4, CDCA7L, TRIM65, PLCL1, SDF2L1, USP12, ROBO1, CRHR1, ADPRS, ENSG00000273472, ELF3, MOXD1, TMEM70, PTPN18, SNX10, CLDN11,
MTCL1, HS1BP3, YIF1A, RAB31, MIDEAS-AS1, ICA1L, ENSG00000267760, ENSG00000245526, AC040914.1, NUF2, CREM, SKIC3, LIPT2, S1PR3, SPAG4, ENSG00000258748, ENSG00000260624, DENND5B, PLA2G4D, SPECC1-DT, PPP1R12C, PANK1-AS1, ENC1, LINC00574, CTBP2,
MIGA2, EI24, C10orf90, IL6, HSD3B7, TNFRSF1A, FRG1HP, IL11, TACC2, AC093523.1, ANXA2R, EHD1, DDHD2, LIMK2, PROSER2, ENSG00000270673, GORASP1, DUSP1, IL17RB, KIAA0513, PHF21A, AC120498.9, SLC44A1, LOC100507053, PSMG2,
AC018761.2, PRDM8, CYLD, COL27A1, POFUT4, FUT8, INSR, ALDH3A2, FBXL20, AC005225.2, P4HA3-AS1, HSPA8, NR2C1, BMP2K-DT, PIGH, ENSG00000255790, FOXRED1, DOCK7-DT, MANCR, NXN, RALY, MIR191, CHST2, STK17B, NKAIN1,
IRF1, PLEKHG5, H2BC4, KCTD14, TRIM47, PLD2, CLOCK, ENSG00000228175, MRPL44, GPR39, PPM1H, SSBP4, MAP3K7CL, LACTB2-AS1, BRPF3, NUP50, CARD19, AC010654.1, SAMD15, CASKIN2, ASXL1, VPS13D, DNMT1, SEPTIN9, APBA2,
MXI1, RAI1, ENSG00000223503, EME2, MTDH, LNX2, FBLN1, ENSG00000272282, RASSF5, LOXL1-AS1, TMEM255B, MDFIC, TMBIM6, HEYL, S1PR2, NRN1L, ABCC12, SRSF1, LRP5, PLXNB1, MROH1, DMAC2L, SAMD4A, ZCCHC2, CDC14B,
TRAM1, FRMPD1, INTS15, C1QBP, TTC39C, TMCO1, DIS3L, MIRLET7I, YWHAZ, ZNF699, CIAO3, SLC25A42, PTK6, ENSG00000279063, GALNT7-DT, RBPJ, CASC18, TYMP, RAB35, UBE2E2-DT, BCL6, AMOTL2, ZDHHC5, ANO10, ENSG00000272916,
FBXL7, ENSG00000279886, NSG2, GPC1, ENSG00000182057, AC005523.1, COL16A1, GLIPR1L1, ENSG00000241990, TMEM237, ENSG00000230992, ATXN2-AS, MYO18A, ESYT2, ENSG00000279877, LYRM9, CRPPA, ZSWIM5, EFHD1, PA2G4, MIDEAS, S100A2, MRPS34, ABLIM3, SYNC,
DUSP4, PRICKLE1, ENSG00000203709, BDNF, CYP26B1, HDAC11, CDK18, GAB1, ROR1, ENSG00000226200, CHCHD7, GTF2IRD2B, ENSG00000257135, ENSG00000186301, SLC25A1, HDGFL3, SLC9A7, SATB2, STAG1-DT, SETBP1, AL691482.3, AL353803.4, VAMP1, HOXB2, RTN4RL1,
LSM14A, SELENOW, RGS9, LIMD1, INAVA, GPR3, ENSG00000264488, ADGRE5, TRHDE, SIRT7, CALR, MEGF8, ANXA11, HMGN1, GTF2B, PLEKHH1, RRP1, SLC25A39, GPNMB, ENSG00000250770, MISO1, CCDC77, PNRC1-DT, RPA1, PTAR1,
MRTFA, CDIPT, GRIN2C, GNAS, ACADM, AP3M2, CEMIP2, METTL23, LOC101929566, ARHGEF12, AGO1, NUP35, TTL, TNRC6C, FITM2, ISY1, AC093248.1, FBXO34-AS1, PDE7B, CDC25B, CSRNP2, EIF4H, ENSG00000227438, DNAJC9-AS1, TUBB6,
CHCT1, ENSG00000282527, AKAP1-DT, HOXA2, TMBIM1, ITM2B, AC103702.1, HNRNPUL1, AARS2, XTBD1, SLC75A1, BCAS4, FLT3LG, CAPZA2, CYB5R5, PPFIBP2, ENSG00000261553, DEK, RABGGTA, RAPGEFL1, PLEKHA5, SH3RF1, RN7SL688P, INSL6, LINC03052,
MIAT, LRFN5, ENSG00000242242, DGKH, ENSG00000217372, PTK2, AL031587.2, RCCD1, AC023300.1, RIF1, ENSG00000231770, TGFB1, RN7SL736P, ZBTB7A, FLNB, ZNF668, SLC35F5, DNAJC8, UBE2S, ENKD1, NUDT4, APBB2, DCLK2, SLC16A3, GLI3,
SDK1, AL009181.1, AP4B1, HSPB1, MGST1, ENSG00000196295, ENSG00000274864, KCNK13, RERG, SIK3, MYO3B-AS1, THEM4, LINC02709, SNF8, PDE2A, HDLBP, STX18, SCNN1G, AP001972.4, RFFL, EPB41L2, LETMD1, VAPB, ENSG00000254333, PEDS1-UBE2V1,
STYK1, FAM222A, CCSAP, EFNB2, CHPF, PRSS35, CCDC194, RBM19, SCN3A, MACF1, GCC2-AS1, FBXO34, FBXO10, NXF1, MKLN1-AS, AGAP3, ADISSP, AL136131.3, AC073314.1, MTRES1, MICB, SHOC2, ENSG00000217801, MICU2, SRGAP1,
ESAM-AS1, MYC, TTC21A, FOXN3-AS1, CFAP276, DUSP8, C1RL, RRP15, CCT6P1, ENSG00000278934, SPTAN1, WDR27, EIF6, CENPS-CORT, RBBP5, TAF1B, VKORC1L1, RBM4B, ENSG00000264538, LINC02453, WRN, TMEM123, NCBP3, RGMB, ENSG00000258569,
TMEM171, DIS3L-AS1, DGKI, ENSG00000272273, HACD1, USF2, PRODHLP, CERS2, AC093152.1, ENSG00000158169, AC074044.1, NFAT5, AC011455.1, ENSG00000271784, SSBP2, POP7, MIR5787, PCOLCE-AS1, ITPK1, PTTG1IP, RCN1, ZNF407, CDK12, MLXIPL, MTMR10,
ENSG00000271949, ATP9B, FCHO2, LRP12, RALBP1, ZEB2, ENSG00000260498, PIK3CA-DT, AC005288.1, SNORA24B, SRP14-DT, ENSG00000273137, TACR1, WEE2-AS1, SNHG18, C6orf62, AQP3, KAT6B, LINC02372, FHAD1, DCAF8, SSC4D, SCX, AP001453.1, MIR425,
ENSG00000238221, PRKCA, POFUT1, ZNF652-AS1, RPL18A, FBXL2, RNF168, FAAP20, L3MBTL4, SLC9A2, GPR176-DT, FXYD3, RNF103, AL139412.1, DDHD1-DT, MED13, RNA5SP155, LINC02098, SLC9A4, ATOH8, ANK3, OSR1, PTGFR, BACH2, TIGD7,
POLR2B, HUNK, RAD9A, TRPC6, ULK3, JARID2, LINC01849, SNED1, SH3BP4, RNF38, ADD1, TNFRSF6B, SESTD1, SCIRT, LOC124901582, ZNF425, RBMS1, NDUFC2-KCTD14, TDH-AS1, UBE2O, SNHG10, RNU6-883P, SLX4IP, SEPTIN7-DT, SRCIN1,
COL9A2, ENSG00000257433, CUL1, GATA3-AS1, ID2, AP000842.1, ATXN10, ENSG00000259863, WIPI2, AC093904.1, AHNAK, PSD3, IL4R, AL513211.1, RP9, ENSG00000158747, BCAR3, TLN2, ADGRL3, UBTF, ZC3H12C, FNDC5, SLC36A1, PAWRP1, TTC9B,
AC084018.2, AC099524.1, HSPA2-AS1, GEMIN4, GSEC, ZNFX1, TGFBR3, RANBP9, PLCB3, PEDS1, ANKS1B, ROBO3, CEP120, ENSG00000215237, ENSG00000223349, RETREG3, DENND2B, KIFBP, PTPN11, CLTC, LOC105369885, ENSG00000259498, MANBAL, LEFTY1, NUSAP1,
XPO4, NPTXR, FOXP1, ENSG00000233008, NTRK1, LMF1, KCNT1, P3H2-AS1, TNFRSF8, AC100778.3, HOOK2, ENSG00000242073, PTGER3, NCOA2, NDUFS3, ENSG00000245904, PIGO, ENSG00000280326, PTPRF, CAPRIN2, BRAF, ENSG00000279609, ARRDC2, CDH2, RAD23B,
ADAR, ENSG00000257808, ANKRD17, FOXO3, ASAP2, FLI1, NDUFC2, ENSG00000226419, AL132801.1, AC106028.2, KCNK2, ATP8B1-AS1, CNNM2, FH, ENSG00000256007, PHACTR2, RCOR3, AC013394.1, BSG, LINC01322, NR2F6, MYO7A, THEM6, OBSCN-AS1, NUDT17,
TRPV3, KLHDC8B, CHN1, ELMOD2, FUCA1, RAB11FIP3, ASNSD1, RAPH1, ZNF34, NOTCH1, ACAT1, TSEN15, MAP4K4, EXOC3L4, FRA10AC1, MORF4L1, LGI4, FLJ33534, AL449423.1, ENSG00000254860, BRD4, GNB5, PCBP2, DAB2, PAQR5-DT,
ENSG00000275294, ARL2, AL133346.1, VEGFA, LTBP2, F12, ZCCHC4, ENSG00000232202, HMGA2-AS1, RDH10, AFG2A, AC004908.2, METAP1D, LDHA, OLFML3, ZC3H6, AC012615.1, IGSF11, DMGDH, ENSG00000270344, HSPA12A, CRIPT, ENSG00000278893, ARMH3, MAPK13,
TAX1BP1, PITPNM2, MIR6090, ATP6V0A1, NRARP, PRLR, MYL11, VANGL1, MTCL2, NIPAL2, ENSG00000266441, KCTD20, PANK2, ACVR1C, CCDC177, NDUFA6-DT, UBE2Z, MRO, ELK4, FAM133GP, MALAT1, TMC7, HMCES, RSRP1, ATF3,
FAM43A, LOC124904890, TCF12, CDON, TMTC1, MEGF10, SLC4A11, CRYM, SDK2, KAT5, VASH1, VARS1, ENSG00000281010, TTC21B, TOB2, FILIP1L, VPS26C, ENSG00000230104, PHLDA1-AS1, TAF10, YBX3, DTWD2, MINK1, TSHR, AC022784.3,
NAMPT-AS1, UGGT1, TRIB1, NEK1, RN7SL160P, PFDN4, ENSG00000272888, POPDC3, SNORA26, AL390816.2, YDJC, SMAD7, PSD, DGLUCY, EIF4G2, ZBTB10, MEAF6, LAMA2, CPEB2-DT, CABP1, INKA2, PARP12, SEMA3B, AVEN, C4orf36,
METRNL, AL158211.3, WWTR1, BICRA, SCARF2, MAFA, DNMT3A, INO80C, CCNJL, UST, ALG9, ENSG00000279840, ENSG00000274760, TPI1, ECHDC1, EML5, TLX2, RPL6, PHLPP1, ADCY8, ENSG00000233825, COG2, TSPAN5, LPAR1, CRYBG3,
PKD1, CCDC88B, IFNAR2, LY6G5C, SRC, CBLL1, DLC1, COPS7B, TAS1R1, HBQ1, ANKRD53, TBL1XR1, GPR17, DST, LOC127814295, AC005486.1, CALCA, BMS1, WNT2B, B4GALNT1, IBA57, VGLL4, DSEL-AS1, MRPS30, ARHGAP28,
CEMIP, KIF26B, LINC00682, SLCO4A1, LRP10, HAS2, SIPA1L1, BHLHE41, ANKRD11, SLC22A5, ENSG00000237193, ABCA17P, ENSG00000237004, PTPRK, NOB1, EEF2, BOP1, STEAP1, ADSS1, KIRREL3, TRAF7, PPARD, OTUB1, AMIGO2, MARCHF5,
N4BP2, ERLIN2, THBS1, RRP12, ASCC2, GPR108, PKP4, TSLP, CASC2, KCTD18, LINC02944, ACAA1, BUD13-DT, ITGA1, GPCPD1, CDK2AP1, CLDN1, RASD1, PDE3A, TMEM198, EML3, KCNC4, PPP1R3B, CLEC16A, AC091045.1,
CPT1A, CDC25C, ACAT2, HSD52, ZNF853, ARHGAP29-AS1, TSC22D1-AS1, DENND5B-AS1, SLC22A4, GSN, SLC2A4, WNT5A, YKT6, CDH23, CDKN2A, MAP1B, RUSC2, HNRNPU, TGFBR3L, ZDHHC1, ETS1, CPAMD8, LINC00472, CHIT1, ENSG00000255145,
DLG3, TDRP, ADGRG6, RAMP1, ESAM, LOX, SRSF5, ARHGEF7, CD8A, USP48, AC103925.1, GRIN2A, AC025437.4, REG4, FHOD3, CYP2E1, ENSG00000266202, LINC01600, SLX9, TENT4A, LINC02716, MACROD1, CDK16, ENSG00000223935, ENSG00000120341,
GRK2, STMP1, ELOVL7, SOX2-OT, ENSG00000257767, B2M, P3H3, GDPD5, FES, UBB, NUS1, ZBTB4, ENSG00000283590, SEPTIN7, AATBC, ISLR2, LOC729732, NRIP3-DT, GSR, ARRDC3, ELF2, ESR2, TUBB8, PDS5B, FABP5P3,
ALG10B, FLJ38576, FSCN1, CDK14, PATL1, MIR22HG, NABP2, MIR7845, RUNX1T1, SPPL3, BTNL12P, ACTN3, ENSG00000270607, HPX, CELF4, NUP50-DT, SMARCD3, WWC1, AC005906.2, SLC35B1, AL034548.1, MAFB, ENSG00000280607, SDHAP1, CRYL1,
DNPH1, ATP5ME, LINC01140, KLF3, EBF4, LYPD1, PALM2, GADL1, DHRS7, ZNF236, SCAND1, SESN2, MYOF, AC254629.1, RASSF10, ELMO1, SPIN1, THSD4, AL162412.1, PRTG, ENSG00000258253, AC116021.1, AC242426.3, THBS4-AS1, ENSG00000186448,
MIR5708, ENSG00000272438, PRR5, TNFRSF19, ENSG00000235237, CACNB3, CCDC91, KCNK7, MAPK8IP3, ENSG00000233871, ENSG00000272410, HDAC5, KLLN, ANTXR1, CCR1, BBIP1, USP35, ENSG00000253688, FAM13A, XKR9, ARFGAP2, DDX60L, HELZ, ENSG00000259564, UNC5A,
ENSG00000280717, ERCC3, RNU1-38P, RABEP1, H1-9P, ENSG00000264300, AC010761.5, CSK, TXNL4A, KBTBD2, BIVM, NHSL1, DNAJC6, HEXB, LINC03146, AC009133.2, DIAPH1-AS1, ENSG00000198948, SRSF9, IL1R1, LRRC8C-DT, C1QTNF12, SLC12A9, AL512380.2, CROCCP2,
SOX8, STX16-NPEPL1, AL161772.1, STIM2-AS1, DSCAML1, ANAPC2, VDAC1, DGAT1, BRD7, GTPBP8, ASL, DIAPH1, GCHFR, ELAC2, GBX2-AS1, PPP1R14B, POR, SCTR-AS1, RNPS1, SLC12A2, ENSG00000261485, SLC14A2, MIR6737, APRT, CPEB3,
AP001107.3, PPP1CA, ITGAE, AC090826.2, SLMAP, ROCK2, LONP1, BOLA1, USPL1, GPS2, C9orf43, CBX4, DHRS3, HIF1A-AS3, RPL21, PDE4B, ADSL, INSYN2B, CCDC12, DDX18, RTTN, LINC02482, TMEM200B, CCDC42, WRNIP1,
SLC12A2-DT, MAFF, SLC38A2, ENSG00000233509, SH3GLB1, ZSWIM7, LOC105371240, FJX1, PDGFRA, ITGB2, DOCK6, LITATS1, IRF7, ZNF329, NKX1-1, GPX3, DKK1, HECTD1, SH2D6, ENSG00000283321, SH3PXD2A, XBP1, POLR2J3-UPK3BL2, CORO6, ENSG00000276116,
KCNJ6, SLC2A1-DT, DNAJB12, HAX1, RPL8, RGS6, PRKCH, SNAPC4, ECHDC2, ARHGAP21, CDS1, DPYSL5, BICD1, TSR1, POFUT2, L3MBTL1, PYGB, MIF4GD, NSG1, LINC02366, ENSG00000260411, FAM50B, MIDN, NOL12, ABR,
DDX3X, ENSG00000273674, DDX11L17, BRI3, RPL27A, TBX2, ENSG00000248275, PTPRE, SNAI1, C1R, ENSG00000120709, NDUFAF3, HINT2, CIBAR1-DT, DFFB, CDH11, PTPRM, LEKR1, KCNJ2-AS1, FAM229A, KMT5B, KCTD15, SMIM13, GMIP, ZNF593,
SLC9A1, RASEF, PLEKHA7, ARID1B, ACTN1, SYN3, KIAA1549, ENSG00000177822, MAP6D1, LHX1-DT, GNA11, ENSG00000235214, ZNF706, TET3, ZC3H7A, FAM131B-AS2, NYAP1, CNOT2, TECPR2, COCH, DDX11L2, DMRT3, ZNF462, ENSG00000283430, CDKL1,
WWTR1-AS1, ZNF763, ZNF354A, VPS41, EXOC3L1, ENSG00000251604, LOC124909376, AC083843.2, ASAP3, ENSG00000272894, ZDHHC22, PSMC3IP, ENSG00000253320, ROR2, ENSG00000004866, ACHE, CDNF, GABPB1, EML1, OXTR, BRINP3, DNAH11, ADAM15, ENSG00000242411, DPCD,
LEMD2, ENSG00000279602, PLD1, AC015813.4, ENSG00000259577, ENSG00000249679, ZSWIM6, SNRPD2, ENSG00000242440, ZNF496, ZKSCAN2, ENSG00000281126, ENSG00000259424, PDIA6, FAM171A2, RBPJL, MESTIT1, SCN9A, ZNF860, TRIM28, IL1RAP, UBE2L6, NR0B1, PMS2P3, VILL,
SPEF2, CFAP68, ASB6, MIR3181, DDX23, PAX2, SMTN, TERF2, HIP1R, PSMC5, SRSF7, APOLD1, CBR3-AS1, STAM2, AL445685.1, TNFRSF21, ZBED1, PAM, ENSG00000255864, GAREM1, RILP, AC087289.2, AMDHD1, LARS2, FOXD1,
INSYN1, LAYN, DNAJC11, RHOF, XPNPEP1, CIRBP, CLASP1, MYO1B, LCP2, SAMD5, RNF31, SMURF1, FER, CDYL2, AC008438.2, ITGA10, ST3GAL1, AC103949.1, LAMTOR5, SUSD5, ENSG00000228340, FAM167A, IQSEC1, UGDH-AS1, FMNL2,
SFXN4, ZDHHC23, ELN, OASL2P, AC009812.1, ATP10A, ENSG00000197943, ENSG00000262481, ENSG00000116957, NLRC5, NCOA7, BICD2, SNTB2, ENSG00000267140, INSIG1, LINGO1, AL133396.2, BECN1, FAM120AOS, PELO, MOV10L1, DYNLL1, MRAS, ENSG00000228323, NUDT6,
PPM1F, ITGA5, FAM76B, JARID2-AS1, GPR176, NLGN2, AL358472.4, SLC35D1, AP001107.5, SLC35B2, SCAMP1-AS1, ENSG00000267001, TSEN54, SLC35E4, CLDN16, RAC3, MTSS2, KRTAP5-AS1, TRAPPC11, ENSG00000220412, FGF14-AS2, AL590867.1, ZZZ3, ABTB3, ENSG00000234695,
ENSG00000283263, PRKAB2, FBXL19, CDKL3, NR4A2, CXCL12, DRC4, NPR3, SERPINE2, BUD13, NEDD4L, MTHFS, GCLM, PITPNC1, LOC105370061, EIF3F, AC044849.1, DENND6B, AGPAT2, TMEM135, PXN, VRK2, ADPGK, CCDC144CP, TDRD7,
LGALS1, SNX12, ENSG00000257252, SLC25A22, TEAD3, SPG11, PRELID3BP5, TCF7L2, AP002478.2, SACK1D, MBD3L1, PPIAP68, ENSG00000279799, LOC107985020, HOTAIRM1, CACNA2D1, PLS1, CATSPERG, PPARA, ARHGEF4, CIB2, ELOVL2, LRRN2, LEF1-AS1, POMT2,
ENSG00000240875, HMGA2, GUSBP1, MGAT4B, LOC124900372, IRAG1-AS1, PBX3, EYA2, ARFRP1, STXBP6, KIFC2, SBF2-AS1, TMEM51, TIMM22, JADE2, DPF3, MGLL, TMEM234, SORL1, AK5, GSAP, ENSG00000162840, RNU6-826P, ZNF646, RAD52,
MSC, NCAPD3, ENSG00000226819, ZFAND4, VIM-AS1, UBE2E3, HNRNPH1, PPP6R1, ENSG00000238290, ARHGEF10, KLF6, NCOA1, ARID4B, TTC7A, MIR3663, ZNF638, ANKH, HERC6, ROPN1L, TTLL4, ANKRD40, ENSG00000230157, TEX10, PALM2AKAP2, TXNRD2,
DYNC2I1, ENSG00000254610, ENSG00000270412, RHOQ, CCDC85A, KHDRBS3, ENSG00000204860, SNORA80B, USHBP1, ENSG00000259788, AC074212.1, C18orf32, ZFAS1, POGLUT2, PLCG1, TPM2, AL139384.2, NEMP2, PLAU, SMG1P3, LRRK1, C11orf98, EFTUD2, HSPA1B, ENSG00000237073,
APBA1, TK1, AC096745.2, OAZ3, USP38-DT, AL161669.3, KDM3A, AC005013.1, ADGRL1-AS1, ENSG00000231441, STAU2, AC126773.6, LEF1, MRPS31, BNC1, ZNF367, PANX1, SETD5, ANKRD2, ENSG00000248587, NARF, AC108868.2, ITGB8, RAB35-AS1, CYB561,
ARSG, RNF141, WDR73, AL139246.5, FNTA, PSCA, SAMD8, PRDM1, ZNF892, MTA2, ZNF3, C11orf68, PANK1, RAB3IL1, ZNRF1, SLC39A11, RASA2, SAMD13, TRMT112, HEXD, NOP10, AL031432.3, GALNT2, MIF4GD-DT, PTGER2,
LINC01336, ENSG00000272969, CCDC83, ENSG00000266236, Z97653.1, PMPCB, ENSG00000255432, CDKN2C, LBR, ENSG00000249740, HNF4A-AS1, PDLIM7, CCNY, ENSG00000249085, NSFL1C, RINL, RASIP1, ARV1, PMP22, NAA50P2, RSPO2, VWA8-AS1, POLR1F, PFN2, IGF2BP2,
STK11, TFPI2, SEMA4C, IKBKB, MICU3, SLC44A3, MIR4757, ENSG00000231991, IDE, SLC44A3-AS1, TBX6, CEBPG, LINC03050, TONSL, TTC39A, ZNF423, GLDN, HIVEP2, OGFOD2, ENSG00000224786, PHF2, IHH, ENSG00000272677, ENSG00000237879, USB1,
RRS1-DT, MIR193A, MIR3678, FBN1, IGFBP5, PTOV1, THY1, PSMA7, DANCR, RAB32, ENSG00000229498, MAP3K1, UBP1, CD300LG, ZNF385A, PDRG1, FBRS, RTN4, AC006960.3, TTLL3, AL591845.1, ID3, RN7SL521P, SARS2, ANXA2R-AS1,
DUSP23, ENSG00000231550, PDXDC1, TACC1, TUBA4A, MAP2K2, STUM, KMT2A, PRKD3-DT, PPIF, LONRF1, TRMT1, LRRC75B, TRAPPC5, TRGV7, PACRG, SLC33A2, ODF2, GIT1, ACYP2, CDC42BPA, ENSG00000272931, CDC73, TNNI2, OSBPL1A,
PHF19, ST8SIA1, KIF26A, FSIP2, SS18L1, GSTO2, TEX48, ARSK, SEC16A, ENSG00000273297, AC005229.4, ADPRH, TBC1D9, NEUROG2-AS1, NAV2, CFAP46, NFATC1, ZNF25-DT, MCTP1, EIF4ENIF1, ENSG00000254854, LOC124900275, VPS35, LPCAT4, ZFP36L1,
AL359397.1, SYNJ2, RBFA, TFAP4, GAREM2, FOXQ1, SERTAD2, RBPMS, RPL21P25, STARD4-AS1, PCDH7, ENSG00000249540, NCOR2, LMNTD2, ZMYND12, ENSG00000248334, DUSP16, CGN, RBM24, MAP2, PDE6D, USP22, ENSG00000232909, PRSS56, GLIPR1L2,
TENT5C-DT, AC007834.1, PRPF19, TPGS1, ENSG00000197536, CCNI, SLC3A2, FAAP24, SMARCD2, MEIS1, C5orf47, FARP1, ZNF516-DT, SLC48A1, ENSG00000268186, AL050403.2, GRAMD4, ZNF22-AS1, SLC25A28, DPYSL3, RNF150, CTSB, SCN3B, GAPDH, ENSG00000237753,
HM13, VPS16, ENSG00000260057, CASZ1, HOXA1, ABCB9, STK10, ENSG00000279689, LINC01890, ENSG00000251396, UBE2D1, AL136361.1, PRANCR, REST, CNRIP1, KDM4A, ENSG00000231909, FXYD6, ENSG00000273270, CDC16, ZEB1-AS1, ALDH7A1, FAM124A, C1orf52, CORO7-PAM16,
CD2BP2, SAMD14, XXYLT1, ENSG00000230084, RUSC1, ZNF609, SFR1, RREB1, ARL4C, ENSG00000270982, ADAM23, JPX, KBTBD8, MPHOSPH6, KAZALD1, KANSL1, ANKRD24, SEMA4B, TXNL1, ANXA2, FGD4, EZH2, ABT1, AP2S1, CIBAR1,
DOCK5, SPAG9, ENSG00000276718, AC105020.6, CDR2, STK24, LRRC37B, RERE, FAM120A, FOXL1, MYBL1, ERBB3, KCNH1, PIGZ, LTB4R, CEACAM1, ASGR1, FAM3C, HDGF, F7, TUBB2A, HECTD2, CD81, ZDHHC2, HCN3,
MRTFB, ENSG00000256717, RBFOX2, NALCN, ENSG00000270705, B3GNT5, CASTOR1, PRKCE, TMEM266, PIBF1, BOLA3-DT, DDX6, ISG20L2, SOCS3-DT, ALKBH2, AC120114.2, MRPL18, EP400P1, PDK1, COMMD8, ANKRD13B, TMPO, BCL2L1, SSH3, DDX17,
LRIG3-DT, ABCA1, SMNDC1, ZBTB18, ATG13, CD44, ENSG00000260148, PGM5P3-AS1, CCND1, CDIPTOSP, TRAK1, IQCE, TMEM120B, FOXO1, LINC02777, E2F5, AC067750.1, LOC101927609, CHD9, PROS1, DNMBP, MIR3188, TNS3, CLIP4, ZBTB7C,
HIVEP3, UCHL1-DT, HARBI1, ADRA1B, SDC1, TCF7, TEAD4, AP4E1, WWC3, TMX4, DENND4B, TOB1-AS1, NUB1, FOXP2, TBPL1, FTCD, NECTIN1, SATB1, AC064807.3, UBE3D, RNF215, RNA5SP456, FAT4, MIPEPP3, NME3,
CBL, STAG1, OLFM1, SYNRG, DBIL5P, PGAP2, DHX8, ENSG00000258777, LINC01919, RPS6KA5, NCOR1, IDUA, MRFAP1L2, ZDHHC16, ENSG00000283528, ID2-AS1, MRPL38, INSYN2A, FRS3, ENSG00000241146, ENTPD1-AS1, EMID1, AC092431.1, TMEM200A, JADE1,
ENSG00000278050, NALT1, SUFU, FBLN7, TMEM123-DT, HNRNPL, CFAP74, GNB2, C9orf85, KCNIP2, SLC60A1, SLC22A23, GRAMD2B, IER5L, CAV2, SNTB1, EIF4G1, ZNF516, POLD4, NFE2L2, PHOSPHO1, PARVB, NSMCE4A, TRAM2-AS1, DEGS1,
TMTC2, USP32, MFSD11, ENSG00000271040, OLFM2, PELO-AS1, DARS1-AS1, LINC01569, SALL1, DENND1B, MYL12-AS1, CDC37, SH3GL1, ENSG00000262691, EXT1, SEC14L1, PARP16, FRY, BANP, NIPSNAP2, TRAF4, DCXR, GALNS, MYRF, AC079305.1,
RWDD3-DT, ANP32A, FAM53B, AP5S1, TMC4, POLD1, MIR4634, PPP2R3B, TRIB2, KCNK12, OSGIN2, LINC02800, RP9P, LAMC3, AC003101.2, SPRY1, AC244453.2, SH3BP1, ZNF710, HOMER1, WNT5A-AS1, KLHL36, MC5R, MTERF1, MIR1224,
NECAB2, AC015795.1, ACTG1, SGPL1, ZNF669, CD99, GGPS1, VEGFB, EPHB6, DUSP2, MARCHF8, ZNF362, VWA8, LINC03143, ENSG00000260641, PCDH1, ENSG00000227036, CYB561D1, ATXN7L1, ENSG00000105889, ENSG00000257327, AC243585.2, DAP, CORO7, DDX1,
ENSG00000124224, TLE1, FNTB, BASP1-AS1, NAMPT, OLFML2B, IL27RA, ZFTA, CAST, ENSG00000253390, BPHL, CAV1, AC048341.2, LNPEP, ENSG00000226912, EGLN3, ANKRD33B, CASP7, LHFPL6, PRNT, TP53I3, PLEKHM2, MYCL, CDC42SE2, WDR35-DT,
GALNT17, PPCS, MYL12B, NME2, NDUFS7, SNX25, ZFAND5, ENSG00000259826, AL121578.3, GPC1-AS1, ZNF319, ENSG00000272057, MAEL, FBN1-DT, ENSG00000258186, GAD1, SPECC1, MFGE8, DDHD1, AP002358.1, MARCHF7, LPIN3, MINDY2-DT, IGFL4, PDE5A,
ENSG00000225264, SSBP1, PIK3C2B, ENSG00000223398, PRR16, CFAP97, CILK1, TP53BP2, AKIRIN1, PRDM6-AS1, CAPN12, KRTAP5-5, NFATC3, SMG1P1, GGN, SGK3, HERPUD1, ENSG00000258285, AL354892.1, RAB11FIP5, ENSG00000215878, SLC19A1, UNKL, NRN1, ENSG00000280233,
LINC01409, TRADD, SIL1, CHRNE, TCEAL4, CCDC124, LINC01126, HOMER2, ENSG00000230641, FNDC1, SMO, EPHB4, CRTAP, Z99943.1, SNAI2, LRRC1, H2AZ2-DT, CACNA1D, ALG11, BARX2, ELP5, RNF217, ORAI1, AP003031.1, GSK3A,
PLCL2, PCBP4, FADS1, TPD52L2, MINDY2, LOC105369167, ENSG00000215447, ENTPD4, SLC6A6, LIMCH1, NCK2, POM121C, SSX2IP, MYADM, RASGRF2, SARAF, ENSG00000279692, DHRS4-AS1, ANKRD12, CLCF1, FLJ13224, CEP104, TMEM130, ARHGAP27, LINC00605,
FUCA2, SLC25A51, NR6A1, H2BC26, PDZD9, TRIO, BASP1, DGKZ, ENSG00000169093, AL162591.2, CATSPERT, RALB, DACT1, MCF2L2, FXN, FNBP1, IRF2BP2, PDGFD, TRIP10, CSKMT, GRB10, Z95114.4, LRFN2, SEC61G-DT, MRPS12,
ACSS2, CEROX1, SPRED3, THBD, RHBDD1, C1orf159, FOXJ3, SEPTIN2, BMP6, TLCD1, ENSG00000267986, SLC43A2, ADAMTS6, RAB8A, C3orf36, ENSG00000260420, RAP2C, GOLT1A, OSBPL10, JAKMIP3, SLC4A4, ENSG00000226954, GNAI2, ENSG00000250299, RGS4
